GOCC_INNER_MITOCHONDRIAL_MEMBRANE_PROTEIN_COMPLEX
Mus musculus, MSigDB 2026.2.Mm, GO cellular component

inner mitochondrial membrane protein complex

Exact source: GO:0098800

Members (49):
- Timm21 (translocase of inner mitochondrial membrane 21)
- Grpel2 (GrpE-like 2, mitochondrial)
- Micu3 (mitochondrial calcium uptake family, member 3)
- Phb1 (prohibitin 1)
- Dnajc15 (DnaJ heat shock protein family (Hsp40) member C15)
- Spg7 (SPG7, paraplegin matrix AAA peptidase subunit)
- Micos13 (mitochondrial contact site and cristae organizing system subunit 13)
- Pdss2 (prenyl (solanesyl) diphosphate synthase, subunit 2)
- Tmem126b (transmembrane protein 126B)
- Chchd3 (coiled-coil-helix-coiled-coil-helix domain containing 3)
- Immp1l (IMP1 inner mitochondrial membrane peptidase-like (S. cerevisiae))
- Grpel1 (GrpE-like 1, mitochondrial)
- Micos10 (mitochondrial contact site and cristae organizing system subunit 10)
- Tmem186 (transmembrane protein 186)
- Trmt10b (tRNA methyltransferase 10B)
- Agk (acylglycerol kinase)
- Ecsit (ECSIT signalling integrator)
- Immp2l (IMP2 inner mitochondrial membrane peptidase-like (S. cerevisiae))
- Smdt1 (single-pass membrane protein with aspartate rich tail 1)
- Timm44 (translocase of inner mitochondrial membrane 44)
- Pdss1 (prenyl (solanesyl) diphosphate synthase, subunit 1)
- Timm22 (translocase of inner mitochondrial membrane 22)
- Dnajc19 (DnaJ heat shock protein family (Hsp40) member C19)
- Apoo (apolipoprotein O)
- Apool (apolipoprotein O-like)
- Micu1 (mitochondrial calcium uptake 1)
- Timm9 (translocase of inner mitochondrial membrane 9)
- Immt (inner membrane protein, mitochondrial)
- Ndufaf1 (NADH:ubiquinone oxidoreductase complex assembly factor 1)
- Phb2 (prohibitin 2)
- Afg3l1 (AFG3-like AAA ATPase 1)
- Afg3l2 (AFG3-like AAA ATPase 2)
- Timm10 (translocase of inner mitochondrial membrane 10)
- Timm23 (translocase of inner mitochondrial membrane 23)
- Romo1 (reactive oxygen species modulator 1)
- Timm29 (translocase of inner mitochondrial membrane 29)
- Timm17b (translocase of inner mitochondrial membrane 17b)
- Chchd10 (coiled-coil-helix-coiled-coil-helix domain containing 10)
- Acad9 (acyl-Coenzyme A dehydrogenase family, member 9)
- Gm45799
- Mcu (mitochondrial calcium uniporter)
- Micu2 (mitochondrial calcium uptake 2)
- Timm50 (translocase of inner mitochondrial membrane 50)
- Chchd6 (coiled-coil-helix-coiled-coil-helix domain containing 6)
- Timm17a (translocase of inner mitochondrial membrane 17a)
- Mpc2 (mitochondrial pyruvate carrier 2)
- Mcub (mitochondrial calcium uniporter dominant negative beta subunit)
- Pam16 (presequence translocase-asssociated motor 16)
- Dnajc11 (DnaJ heat shock protein family (Hsp40) member C11)
